Gene set: SYSTOLIC BP
Species: Homo sapiens
Database: Enrichr library GWAS Catalog 2025
Set type: genes mapped to variants associated with a trait
Resource: https://www.ebi.ac.uk/gwas

Genes (729):
ABCC10, ABHD16A, ABHD17C, ACBD4, ACE, ACOX1, ACTRT1, ACVR1C, ADAMTS8, ADAMTS9, ADAMTSL1, ADCY3, ADCY9, ADK, ADM, ADO, ADORA1, ADRA1B, ADRB1, ADRB2, AFAP1L2, AGAP5, AGBL2, AGBL4, AGT,
AGTRAP, AHRR, AKAP13, AKAP7, ALDH1B1, ALDH2, ALK, AMN1, AMPD3, ANKRD13A, ANLN, ANO1, AP3D1, APOA1, APOE, APOH, APOLD1, AQP1, ARHGAP12, ARHGAP22, ARHGAP24, ARHGAP29, ARHGAP42, ARHGEF25, ARHGEF26,
ARHGEF3, ARIH2, ARL14, ARL14EP, ARL15, ARL17A, ARL3, ARVCF, AS3MT, ASXL3, ATF1, ATG7, ATP2B1, ATP8A1, AXIN1, BANK1, BANP, BCAR3, BCAS3, BCKDK, BCL2, BDNF, BLK, BMAL1, BMPR1B,
BRD4, C1GALT1, CABCOCO1, CACNA1D, CACNA2D2, CACNB2, CADM1, CADM2, CALML4, CAMK2B, CAND1, CAPRIN1, CAPZA1, CASZ1, CCDC30, CCDC33, CCDC6, CCDC71L, CCNH, CCNYL1, CCT6A, CD46, CDC123, CDC16, CDC25A,
CDH11, CDK6, CDKAL1, CDKL1, CDKN1B, CELA2A, CENPP, CENPW, CEP68, CERS5, CFDP1, CHD6, CHST12, CIB4, CITED2, CLCN6, CLDN23, CLIC4, CLINT1, CLN8, CMIP, CNEP1R1, CNNM2, CNRIP1, CNTF,
CNTN3, COBLL1, COL21A1, COL4A4, COL6A1, CORO2B, COX14, CPEB4, CPLX3, CPS1, CR1L, CRB1, CREB1, CREB3L1, CRIP3, CRK, CRYAA, CRYBA2, CSK, CSNK1G3, CTNNA3, CTNNB1, CTNND1, CTNND2, CUX2,
CWC27, CWF19L2, CWH43, CYP11B1, CYP11B2, CYP17A1, CYP1A1, CYP21A2, CYP2C19, CYP2C9, CYTH1, DAP, DBH, DDX10, DDX19B, DENND2A, DENND2B, DGKH, DIP2B, DMAC1, DMRTA1, DNAH3, DNM3, DOT1L, DPEP1,
DUSP16, DYRK1A, EBF1, EBF2, EDN3, EDNRA, EIF2AK4, ELAVL3, ELFN1, EML6, EMSY, ENPEP, EOMES, EPB41L2, EPHA3, EPHA6, ERAP1, ERBB4, ESR1, EVA1C, EVX1, EXD1, EXOC6B, FAM13A, FAM174B,
FAM186B, FAM193A, FARP2, FBN1, FBN2, FBRSL1, FBXL7, FBXO33, FEM1B, FER, FERMT2, FES, FGD5, FGF5, FGF8, FGF9, FGFR2, FGR, FIGN, FN1, FOLH1, FOSL2, FOXC1, FOXF1, FOXO6,
FOXP1, FTMT, FTO, FURIN, FUT9, FYN, FZD1, GAB1, GABRA2, GABRB1, GAPDHS, GATA2, GATA4, GDF2, GDPD1, GIP, GIPR, GLIS3, GLT8D1, GLYAT, GNAS, GNB1, GNPDA2, GOSR2, GPR137B,
GPR149, GPR20, GRB14, GRIN2B, GSDME, GTF2B, GUCY1A1, GUCY1A2, GUCY1B1, GUF1, GYPA, GYPC, H1-7, H4C3, HAAO, HDAC4, HDAC7, HDAC9, HEATR5B, HEXIM1, HEXIM2, HFE, HHEX, HHIPL1, HIBADH,
HIPK2, HIVEP3, HLA-B, HMGA1, HMGA2, HNF4G, HOMEZ, HOXA3, HOXB7, HOXC4, HRH1, HSCB, HSF2BP, HSPA12A, HSPB7, HTR4, HTRA1, ID1, IER5L, IGF1, IGFBP1, IGFBP3, INO80, INPP5A, INSR,
INTS11, IP6K1, IQSEC1, IRF6, ISL1, ITGA11, ITGA9, ITGB5, ITPR1, JAG1, JAZF1, JPH2, KANK1, KANSL1, KAT2B, KCNA4, KCNJ11, KCNK3, KCNN2, KDF1, KDM4B, KDM6B, KIAA0753, KIF5B, KLF14,
KLF5, KLHL29, KLHL38, L2HGDH, LCORL, LDAH, LEF1, LFNG, LHFPL2, LIMD1, LIN54, LMO1, LPL, LRBA, LRCH1, LRIG1, LRP12, LRP4, LRRC10B, LSP1, LTBP2, LY86, LYRM4, MAD1L1, MAP4,
MAPK4, MARK3, MAST4, MC4R, MCF2L, MCM9, MDM4, MECOM, MED13L, MEF2A, MEF2B, MEIS1, MERTK, METTL15, METTL21A, MEX3C, MILR1, MINDY4, MITF, MKLN1, MLF1, MLIP, MLLT3, MME, MOV10,
MPPED2, MRAS, MRC2, MRO, MRPL35, MSH5, MSRA, MTCH2, MTERF1, MTHFR, MYH6, MYO9B, MYRF, NAA16, NAB1, NADK, NCALD, NCAM1, NCOA7, NEIL2, NEMP2, NFATC2, NFKBIA, NGF, NHERF2,
NIBAN2, NIN, NKD1, NME7, NMT1, NOB1, NOS3, NOX4, NPNT, NPPA, NPPB, NPR1, NPR3, NR1H3, NRCAM, NRG4, NRIP1, NRXN1, NSD3, NT5C1B, NT5C2, NUCB2, NUP160, NUS1, OAF,
OCIAD1, OCIAD2, ODAD2, OLA1, OR2B6, OR4A15, OR4A47, OR4C11, OR4C16, OR5B12, OR6Q1, OSR1, OVOL1, PAFAH1B2, PALLD, PAM, PAQR5, PAX2, PAX6, PBX3, PCCB, PDE10A, PDE11A, PDE3A, PDE5A,
PDE8A, PDGFC, PDGFRA, PECAM1, PELO, PEPD, PHACTR1, PHB1, PHIP, PHTF2, PIK3CG, PIP5K1B, PITPNM3, PKD1, PKN2, PLA2G12B, PLCD3, PLCE1, PLEKHA7, PLEKHG1, PLIN2, PLPP3, PLXNA1, PLXNA4, PLXNB2,
PNKD, PNPT1, PODXL, POM121C, PPL, PPM1E, PPP1R1C, PPP1R3E, PPP2R2D, PPP2R3A, PPP2R5E, PPP6C, PRDM16, PRDM6, PRDM8, PRELID3B, PREX2, PRKAG1, PRKAG2, PRKCA, PRKCE, PRKD1, PRKD3, PRKG1, PRR20A,
PRRC2A, PRRT1, PRXL2A, PSMA1, PSMC3, PSMD5, PTCD3, PTGDR, PTP4A3, PTPN11, PTPRD, PTPRT, PXDNL, RABGAP1, RAD52, RALYL, RAPSN, RARRES1, RARRES2, RBBP6, RBFOX1, RBM26, RBM47, RBMS1, RBPMS,
RCC1, RDH10, RERE, RGL3, RGMB, RGS19, RGS6, RNASEH2B, RNF130, RNF207, RPEL1, RPL6, RPTOR, RRAS, RRP1B, RSPO3, RTN4, RXFP2, RYK, S1PR2, SAPCD1, SARNP, SDC3, SEL1L3, SEMA4A,
SENP2, SEPTIN9, SERPINB2, SERPINB7, SETBP1, SF3A3, SGIP1, SGO1, SH2B3, SH3TC2, SHB, SHROOM3, SIK1, SIPA1, SKI, SLAIN2, SLC13A1, SLC14A2, SLC18A1, SLC1A4, SLC22A7, SLC25A33, SLC28A1, SLC28A3, SLC2A4,
SLC30A5, SLC35F1, SLC38A11, SLC39A13, SLC39A8, SLC4A10, SLC4A7, SLC7A1, SLC8A1, SLK, SMARCA1, SMARCA2, SMARCC1, SMCR8, SMG6, SMOX, SNRNP70, SNTG1, SNX16, SORCS3, SOX5, SOX6, SPATS2L, SPIB, SPR,
SPRED2, SPRY4, SPSB1, SREK1, SRFBP1, SRRM1, ST7L, STN1, STXBP4, STXBP5, SUFU, SUGCT, SULT1C3, SVEP1, SWAP70, SYNPO2L, SYT1, SYT13, SYT4, SZT2, TARS1, TASOR, TASOR2, TBC1D1, TBC1D19,
TBC1D22B, TBCK, TBX2, TBX3, TBX5, TBXAS1, TCEA2, TCF21, TCF4, TCF7L2, TCHP, TEC, TENT5A, TERT, TFAP2D, TFCP2L1, TGFB2, TGFBR2, THADA, THAP12, THSD7B, TMEM108, TMEM161B, TMEM165, TMEM87B,
TNKS, TNNT3, TNRC6A, TNRC6B, TNS1, TNS3, TNXB, TOM1L1, TOP3A, TOX, TRAF7, TRAPPC9, TRIB1, TRIM36, TRIM48, TRIM51G, TRIM59, TRIP12, TRPM7, TSC22D2, TSHZ1, TSHZ3, TSNARE1, TTBK1, TTC1,
TTC28, TTC29, TUBD1, TWIST1, UBASH3B, UBE2I, UFL1, UGP2, UHRF1, ULK3, ULK4, UMODL1, UNC13D, USP36, USP38, UVSSA, VLDLR, WASF2, WASF3, WBP1L, WDR7, WIPF1, WNT2B, WNT4, WNT9A,
XPR1, XYLT1, YEATS2, YES1, YOD1, YTHDF3, ZBTB20, ZBTB38, ZBTB44, ZC3HC1, ZDHHC18, ZFAT, ZFHX4, ZFP36L2, ZFP91, ZFPM2, ZMAT2, ZMYND19, ZNF208, ZNF318, ZNF365, ZNF618, ZNF652, ZNF804A, ZNF827,
ZNF831, ZNG1A, ZNRF3, ZSWIM2
